Organism: Rattus norvegicus
Source: Alliance of Genome Resources disease annotations
Evidence codes: IEA electronic annotation

Associated genes (1):
- Pigw (phosphatidylinositol glycan anchor biosynthesis, class W): implicated via orthology, IEA based on PIGW (Hsa)

Disease: hyperphosphatasia with impaired intellectual development syndrome 5
A hyperphosphatasia with impaired intellectual development syndrome that has material basis in homozygous or compound heterozygous mutation in the PIGW gene on chromosome 17q12.
Identifier: DOID:0070432
Synonyms: glycosylphosphatidylinositol biosynthesis defect 11; GPIBD11; HPMRS5; HYPERPHOSPHATASIA WITH INTELLECTUAL DISABILITY SYNDROME 5; Hyperphosphatasia with Mental Retardation Syndrome 5; PIGW-RELATED CONDITION
Parent terms: is a hyperphosphatasia with impaired intellectual development syndrome; is a Glycosylphosphatidylinositol Deficiency
